# ovarian cancer

Organism: Homo sapiens
Source: Harmonizome dataset GWASdb SNP-Disease Associations
Set type: disease
Association: gene-disease associations by manual GWAS curation
Measurement: genetic association by data aggregation from genome-wide association and other genetic association studies

A female reproductive organ cancer that is located_in the ovary. (Human Disease Ontology, DOID_2394)

Genes (32):
- TIPARP (TCDD inducible poly(ADP-ribose) polymerase)
- BABAM1 (BRISC and BRCA1 A complex member 1)
- HAGLR (HOXD antisense growth-associated long non-coding RNA)
- BRIP1 (BRCA1 interacting DNA helicase 1)
- INTS2 (integrator complex subunit 2)
- BNC2 (basonuclin zinc finger protein 2)
- NSF (N-ethylmaleimide sensitive factor, vesicle fusing ATPase)
- PLEKHM1 (pleckstrin homology and RUN domain containing M1)
- SKAP1 (src kinase associated phosphoprotein 1)
- CHMP4C (charged multivesicular body protein 4C)
- HNF1B (HNF1 homeobox B)
- SNTG1 (syntrophin gamma 1)
- MED13 (mediator complex subunit 13)
- MLLT10 (MLLT10 histone lysine methyltransferase DOT1L cofactor)
- ANKLE1 (ankyrin repeat and LEM domain containing 1)
- GRIK1 (glutamate ionotropic receptor kainate type subunit 1)
- FGD5 (FYVE, RhoGEF and PH domain containing 5)
- DCT (dopachrome tautomerase)
- CLINT1 (clathrin interactor 1)
- CDH13 (cadherin 13)
- PTPRD (protein tyrosine phosphatase receptor type D)
- SLX4 (SLX4 structure-specific endonuclease subunit)
- FHIT (fragile histidine triad diadenosine triphosphatase)
- PDE11A (phosphodiesterase 11A)
- SGCD (sarcoglycan delta)
- ROBO1 (roundabout guidance receptor 1)
- NRG1 (neuregulin 1)
- CFTR (CF transmembrane conductance regulator)
- PIEZO2 (piezo type mechanosensitive ion channel component 2)
- ZNF607 (zinc finger protein 607)
- SHISA9 (shisa family member 9)
- ADGRL2 (adhesion G protein-coupled receptor L2)

Link: http://jjwanglab.org/gwasdb/gwasdb2/gwasdb2/go_trait/DOID:2394
